Organism: Homo sapiens
Source: Enrichr library ARCHS4 TFs Coexp
Set type: genes whose expression correlates most with the named gene across public RNA-seq samples
Resource: http://amp.pharm.mssm.edu/archs4

Genes (299):
AASS, ABHD12B, ACACA, ACVR2B, ADAMTS7, ADGRF3, ADGRL1, ADGRL2, AEN, AHCY, AIF1L, AKIRIN1, ALPL, ANKS6, ANOS1, APELA, ARHGEF19, ARID3B, BCL9, BEND3, BUB1B, C13orf42, CACHD1, CACNG7, CAD,
CARHSP1, CARM1, CBS, CBX2, CCNL1, CD24, CDC25A, CDC42P2, CECR2, CGNL1, CHAF1A, CHD4, CLDN6, CLN8, CNMD, COL18A1, COL26A1, COPG2, COX11P1, CRIPTO, CTB-33G10.1, CTB-50L17.10, CTBP2, CTD-2553L13.7, CTD-3088G3.8,
CYP2S1, DAZAP1, DBN1, DCAF15, DDX18P5, DNMT3B, DPPA4, DPYSL3, ECEL1P1, EEF2, EFCAB9, EHMT2, EPHA1, EPHB4, EPHX3, ERCC2, EXTL3, F11R, FBN3, FBXL19, FGFR1, FGFR2, FIGNL2, FOXD3, FOXH1,
FRAS1, FRS3, FUS, FZD7, G3BP1, G3BP2, GATAD2A, GFPT2, GINS1, GJA1, GLDC, GLI2, GPC4, GPR176, GPR50, GRIK5, GRPR, GTF3C1, GTPBP1, H3C6, HHLA1, HIGD2B, HIP1, HMGA1, HMGB3,
HNRNPA0, HNRNPA1, HNRNPA1P73, HNRNPA2B1, HNRNPAB, HNRNPC, HNRNPD, HNRNPL, HNRNPM, HOXA2, HOXB1, HSD17B4, HSP90AB1, HTR7, ICMT, IGDCC3, IGF2BP1, IGF2BP3, IGLON5, ILF3, IPO5, JADE1, JARID2, JPT2, KCNG3,
KCNK5, KDM1A, KDM2B, KDM4A, KHSRP, KIF26A, KIFC1, KLHDC7A, KPNB1, L1TD1, LAPTM4B, LARGE2, LARP1, LARS2, LIN28A, LLGL1, LMNB1, LMNB2, LOC102724560, LPCAT1, LRRK1, LRRN1, MAD2L2, MCM4, MED14,
MFGE8, MID1IP1, MSH2, MSH6, MTA1, MTA3, MYH10, N4BP3, NACC1, NASP, NCAPGP1, NECTIN1, NFE2L3, NIPSNAP1, NKX1-2, NLGN4X, NLN, NME4, NONO, NOP56, NPM1, NSD1, NT5DC2, NUCKS1, NUCLEOLIN,
NUP205, OLFM2, PAICS, PALM3, PARP1, PAWR, PBX2, PCDH1, PELP1, PFAS, PGAM1, PHC1, PHC1P1, PHGDH, PIMREG, PLCB3, PLPPR3, PODXL, POU5F1, PPM1B, PPP1R26, PRDM14, PRMT1, PRPS1, PRR12,
PRR36, PRRC2A, PSIP1, PTBP1, PTK7, PTPRS, RAC3, RBM12, RBPMS, RBPMS2, RCC2, RCOR2, RHBDL3, RIMS4, RND2, RNF44, ROR1, RP11-118D22.3, RP11-30P6.1, RP11-384B12.3, RP11-520B13.8, RP11-536C10.12, RP11-701H24.9, RP4-764D2.1, RRAS2,
RSPH6A, SAE1, SALL1, SALL2, SALL4, SCGB3A2, SEMA6A, SEPHS1, SERBP1, SERPINH1, SFPQ, SFRP1, SFRP2, SINHCAF, SLC16A1, SLC39A1, SLC7A3, SMARCA5, SMARCC1, SMARCD1, SMO, SMPDL3B, SNRPA, SNRPN, SOX13,
SOX2, SPINDOC, SRGAP2D, SRSF1, STRN4, SYNGAP1, SYT6, TBC1D16, TCF3, TCF7L1, TCOF1, TDRP, TEAD2, TEAD4, TENT5B, TERF1, TERF1P1, THRAP3P1, TIMELESS, TKT, TMEFF1, TPI1P1, TRIM24, TRIM28, TRIM71,
TTLL12, TUBB, TUNAR, UBFD1, UGP2, UNG, USP44, USP9X, VANGL2, VASH2, VRTN, WDHD1, WWC2, XRCC5, ZBTB12, ZFP42, ZIC3, ZIC5, ZMYM3, ZNF219, ZNF423, ZNF532, ZNF589, ZNF732

Gene set: HES3 human tf ARCHS4 coexpression
